Organism: Homo sapiens
Source: Harmonizome dataset GO Biological Process Annotations 2025
Set type: biological process
Association: gene-biological process associations from curated gene annotations
Measurement: association by literature curation

Genes (7):
HEY2, DLL4, HEY1, ENG, RBPJ, BMPR1A, ACVRL1

Gene set: dorsal aorta morphogenesis
The process in which the anatomical structures of the dorsal aorta are generated and organized. The dorsal aorta is a blood vessel in a single-pass circulatory system that carries oxygenated blood from the gills to the rest of the body. In a single-pass circulatory system blood passes once through the heart to supply the body once. (Gene Ontology, GO_0035912)
Link: http://amigo.geneontology.org/amigo/term/GO:0035912
